Signature: Colon_Barrier05_30genes
Species: Homo sapiens
Database: GeneSigDB
Description: Table 2. Differentially expressed genes in tumour samples
Tissue: Colon
Study organism: Human
Platform: affy_U133A
Source paper: PMID 16091735, Table21

Genes (27):
- PMEL (premelanosome protein)
- HSPA13 (heat shock protein family A (Hsp70) member 13)
- MRPL24 (mitochondrial ribosomal protein L24)
- CDKN2A-AS1 (CDKN2A antisense RNA 1)
- DCTN3 (dynactin subunit 3)
- ATP6V0E1 (ATPase H+ transporting V0 subunit e1)
- DNAJB9 (DnaJ heat shock protein family (Hsp40) member B9)
- SZT2 (SZT2 subunit of KICSTOR complex)
- ATP6V1G1 (ATPase H+ transporting V1 subunit G1)
- LYN (LYN proto-oncogene, Src family tyrosine kinase)
- COPS4 (COP9 signalosome subunit 4)
- ADPRH (ADP-ribosylarginine hydrolase)
- CXCL8 (C-X-C motif chemokine ligand 8)
- MED21 (mediator complex subunit 21)
- H2AZ1 (H2A.Z variant histone 1)
- UNC45A (unc-45 myosin chaperone A)
- TRPV4 (transient receptor potential cation channel subfamily V member 4)
- CFAP410 (cilia and flagella associated protein 410)
- MAN2A2 (mannosidase alpha class 2A member 2)
- WSCD1 (WSC domain sialate O sulfotransferase 1)
- FOXO4 (forkhead box O4)
- PDCD10 (programmed cell death 10)
- CKS1B (CDC28 protein kinase regulatory subunit 1B)
- REST (RE1 silencing transcription factor)
- ZFAND1 (zinc finger AN1-type containing 1)
- ATG12 (autophagy related 12)
- MMP12 (matrix metallopeptidase 12)
